Organism: Homo sapiens
Source: Enrichr library DisGeNET
Set type: genes associated with a disease
Resource: https://www.disgenet.org

Genes (21):
- IHH (Indian hedgehog signaling molecule)
- OFD1 (OFD1 centriole and centriolar satellite protein)
- RAI1 (retinoic acid induced 1)
- GPC4 (glypican 4)
- FGD1 (FYVE, RhoGEF and PH domain containing 1)
- PRKAR1A (protein kinase cAMP-dependent type I regulatory subunit alpha)
- TBL1XR1 (TBL1X/Y related 1)
- RPS6KA3 (ribosomal protein S6 kinase A3)
- FGFR1 (fibroblast growth factor receptor 1)
- LBR (lamin B receptor)
- IFT80 (intraflagellar transport 80)
- FBN1 (fibrillin 1)
- FHL1 (four and a half LIM domains 1)
- PTH1R (parathyroid hormone 1 receptor)
- ADAMTS10 (ADAM metallopeptidase with thrombospondin type 1 motif 10)
- BCOR (BCL6 corepressor)
- ASXL1 (ASXL transcriptional regulator 1)
- GPC3 (glypican 3)
- GATA1 (GATA binding protein 1)
- COL2A1 (collagen type II alpha 1 chain)
- DYM (dymeclin)

Gene list: Spade-like hand
